Organism: Homo sapiens
Source: CellMarker 2.0
Tissue: Blood vessel
Condition: normal

Marker genes (5):
- a-SMA: experiment (PMID 35168605)
- CCN2 (cellular communication network factor 2): reported as CTGF; experiment (PMID 35168605)
- collagen I: experiment (PMID 35168605)
- TAGLN (transgelin): experiment (PMID 35168605)
- α-smooth muscle actin: experiment (PMID 31892634)

Cell type: Myofibroblast, Blood vessel
Cell Ontology: CL:0000186
Papers: Microparticle-mediated VZV propagation and endothelial activation: Mechanism of VZV vasculopathy. Neurology 2020 (PMID 31892634) | Asprosin induces vascular endothelial-to-mesenchymal transition in diabetic lower extremity peripheral artery disease. Cardiovascular diabetology 2022 (PMID 35168605)
